# carbon-sulfur lyase activity

Organism: Schizosaccharomyces pombe
Source: Gene Ontology annotations
Aspect: molecular function
Evidence codes: IBA biological aspect of ancestor; IEA electronic annotation

Catalysis of the elimination of hydrogen sulfide or substituted H2S.

Genes annotated directly (4):
- cbl1 (cystathionine beta-lyase): enables, IBA
- SPOM_SPAC23A1.14C (cystathionine gamma-synthase-like protein): enables, IBA
- SPOM_SPAC29B12.13 (S-(hydroxymethyl)glutathione synthase): enables, IEA
- SPOM_SPAC922.03 (1-aminocyclopropane-1-carboxylate deaminase): enables, IEA

Further genes annotated to more specific terms (4):
- egt2 (ergothioneine biosynthesis methyltransferase Egt2)
- cyc3 (cytochrome c heme lyase)
- glo1 (glyoxalase I glo1)
- cyt2 (cytochrome c1 heme lyase)

Identifier: GO:0016846
Synonyms: carbon-sulphur lyase activity
Parent terms: is a lyase activity
Child terms with annotated genes: holocytochrome-c synthase activity (2); lactoylglutathione lyase activity (1); D-cysteine desulfhydrase activity (1); cysteine-S-conjugate beta-lyase activity (1); S-(hydroxymethyl)glutathione synthase activity (1); hercynylcysteine sulfoxide lyase activity (ergothioneine-forming) (1)
